Fetal Development-L2-Kidney-Stromal Cells
Homo sapiens, Enrichr library Azimuth 2023

Set type: marker genes of a cell type
Resource: https://azimuth.hubmapconsortium.org/

Genes (9):
- SCARA5 (scavenger receptor class A member 5)
- POSTN (periostin)
- MTND4P12 (MT-ND4 pseudogene 12)
- IGFBP5 (insulin like growth factor binding protein 5)
- CTNNA2 (catenin alpha 2)
- COL12A1 (collagen type XII alpha 1 chain)
- SFRP2 (secreted frizzled related protein 2)
- PPARG (peroxisome proliferator activated receptor gamma)
- EBF2 (EBF transcription factor 2)
